Lymphotoxin beta receptor (LTBR)
Therapeutic Target Database, clinical trial target

Gene: LTBR
Synonyms: Tumor necrosis factor receptor type III; Tumor necrosis factor receptor superfamily member 3; Tumor necrosis factor receptor 2-related protein; Tumor necrosis factor C receptor; TNFRSF3; TNFR3; TNFR-III; TNFCR; TNF-RIII; Lymphotoxin-beta receptor; D12S370
Class: Cytokine receptor
Function: Promotes apoptosis via TRAF3 and TRAF5. May play a role in the development of lymphoid organs. Receptor for the heterotrimeric lymphotoxin containing LTA and LTB, and for TNFS14/LIGHT.

Drugs by highest clinical status
Phase 2: Baminercept (antagonist)
Phase 1: HCBE-11
